Organism: Caenorhabditis elegans
Source: WormEnrichr library Anatomic Associations WormBase 2018
Set type: genes associated with an anatomical structure

Genes (38):
- cyb-3 (G2/mitotic-specific cyclin-B3)
- dnc-1 (Dynactin subunit 1;Dynein associated protein domain-containing protein)
- ftt-2 (14-3-3 domain-containing protein;14-3-3-like protein 2)
- gpa-16 (Guanine nucleotide-binding protein alpha-16 subunit)
- hcp-1 (HoloCentric chromosome binding Protein)
- hlh-2 (Helix-loop-helix protein hlh-2)
- inx-3 (Innexin-3)
- klp-16 (Kinesin motor domain-containing protein)
- lin-26 (Transcription factor lin-26)
- mbk-2 (Dual specificity tyrosine-phosphorylation-regulated kinase mbk-2)
- meg-1 (Protein meg-1)
- mes-1 (Protein mes-1)
- mes-3 (Polycomb protein mes-3)
- mom-2 (Protein mom-2)
- mrg-1 (Mortality factor related protein 1)
- neg-1 (Negative Effect on Gut development)
- nhr-2 (Nuclear hormone receptor family member nhr-2)
- nos-2 (Nanos-type domain-containing protein)
- nos-3 (Nanos-type domain-containing protein)
- oma-1 (CCCH-type zinc finger protein oma-1)
- oma-2 (CCCH-type zinc finger protein oma-2)
- ooc-3 (Chloride channel CLIC-like protein 1)
- ooc-5 (Torsin-like protein)
- par-3 (PDZ domain-containing protein;Partitioning defective protein 3)
- par-6 (Partitioning defective protein 6)
- pie-1 (Pharynx and intestine in excess protein 1)
- plp-1 (Transcriptional activator plp-1)
- pos-1 (RNA-binding protein pos-1)
- scc-1 (Sister chromatid cohesion protein 1)
- sdz-33 (F-box associated domain-containing protein sdz-33)
- sdz-36 (SKN-1 Dependent Zygotic transcript)
- sdz-4 (F-box domain-containing protein)
- spn-4 (RRM domain-containing protein)
- sun-1 (Sun domain-containing protein 1)
- unc-40 (Netrin receptor unc-40)
- vbh-1 (RNA helicase)
- vha-6 (V-type proton ATPase 116 kDa subunit a 3)
- wrm-1 (Armadillo repeat-containing protein wrm-1)

Set: germline blastomere(WBbt:0008448)
